# cytoplasm (part 1 of 2)

Organism: Bos taurus
Source: Gene Ontology annotations
Aspect: cellular component
Further genes annotated only to more specific terms: 4351
Evidence codes: EXP inferred from experiment; IBA biological aspect of ancestor; IDA direct assay; IEA electronic annotation; IMP mutant phenotype; ISA sequence alignment; ISS sequence or structural similarity

The contents of a cell excluding the plasma membrane and nucleus, but including other subcellular structures.

Genes annotated directly (93):
- ACTA2 (actin alpha 2, smooth muscle): located in, ISS (part of mesenchymal stem cell); IEA
- PRKAR1A (protein kinase cAMP-dependent type I regulatory subunit alpha): located in, IDA PMID:6487597; IEA
- PRKACA (protein kinase cAMP-activated catalytic subunit alpha): located in, EXP PMID:10684253; ISS; IEA
- USP16 (ubiquitin specific peptidase 16): is active in, ISS
- ANXA1 (annexin A1): is active in, IBA | located in, EXP PMID:25827591; IEA
- CDC5L (cell division cycle 5 like): located in, ISS; IEA | part of, IEA
- PAFAH2 (platelet activating factor acetylhydrolase 2): located in, IDA PMID:7673213; EXP PMID:8955149; EXP PMID:9405438; IEA
- AHCYL2 (adenosylhomocysteinase like 2): located in, EXP PMID:24472682; IEA
- KCNMA1 (potassium calcium-activated channel subfamily M alpha 1): located in, ISA PMID:8973172
- DDX39B (DExD-box helicase 39B): colocalizes with, IEA | located in, IEA
- ACTC1 (actin alpha cardiac muscle 1): located in, ISS (part of mesenchymal stem cell)
- MARCKS (myristoylated alanine rich protein kinase C substrate): is active in, IBA | located in, EXP PMID:8463217; IEA
- UFL1 (UFM1 specific ligase 1): located in, IDA PMID:30881595; IDA PMID:31721015; IEA; ISS
- DDB1 (damage specific DNA binding protein 1): located in, IDA PMID:22542975; ISS; IEA
- PPP2CB (protein phosphatase 2 catalytic subunit beta): located in, IDA PMID:12912990; ISS; IEA
- GUCY1B1 (guanylate cyclase 1 soluble subunit beta 1): located in, IDA PMID:7908439; IEA
- SENP7 (SUMO specific peptidase 7): is active in, ISS; IBA; IEA | located in, ISS; IEA
- HSPA1A (heat shock protein family A (Hsp70) member 1A): is active in, IBA | located in, IDA PMID:11785981; IEA; ISS
- ZRANB1 (zinc finger RANBP2-type containing 1): is active in, ISS; IBA | located in, ISS; IEA
- CRYAA (crystallin alpha A): is active in, IBA | located in, IDA PMID:7487869; ISS; IEA
- PABPN1 (poly(A) binding protein nuclear 1): located in, EXP PMID:10688363; IEA
- ACO1 (aconitase 1): located in, IDA PMID:1281544; IDA PMID:1334546; IEA
- IGF1R (insulin like growth factor 1 receptor): located in, IDA PMID:21543511
- PSMB1 (proteasome 20S subunit beta 1): is active in, IBA; IEA | located in, IEA; ISS
- ECRG4 (ECRG4 augurin precursor): located in, IEA; ISS; ISS (part of choroid plexus epithelial cell) PMID:21349154
- MAPK1 (mitogen-activated protein kinase 1): is active in, IBA | located in, ISS (existence overlaps mitotic interphase); ISS; IEA
- FMNL2 (formin like 2): located in, EXP PMID:32017087
- LIPE (lipase E, hormone sensitive type): located in, ISS PMID:17026959
- TRIM62 (tripartite motif containing 62): is active in, IBA | located in, IEA | part of, IEA
- KCMF1 (potassium channel modulatory factor 1): is active in, IEA; IBA | located in, ISS; IEA
- ROCK1 (Rho associated coiled-coil containing protein kinase 1): is active in, IBA | located in, IDA (part of oocyte) PMID:26175189; EXP PMID:12034773; IEA
- MTUS2 (microtubule associated scaffold protein 2): colocalizes with, IBA
- ARRB1 (arrestin beta 1): is active in, IBA | located in, IDA PMID:10521508; ISS; IEA
- CALM (calmodulin-like): is active in, IBA | located in, IDA PMID:15640140; IEA
- FKBP1B (FKBP prolyl isomerase 1B): located in, IEA; ISA PMID:12508222
- ACTG2 (actin gamma 2, smooth muscle): located in, ISS (part of mesenchymal stem cell)
- AURKC (aurora kinase C): located in, IDA (part of oocyte) PMID:17687118; IEA
- TCP11L2 (t-complex 11 like 2): part of, IDA PMID:32017087
- BFSP1 (beaded filament structural protein 1): is active in, IBA | located in, EXP PMID:7588880; ISS; IEA
- DVL1 (dishevelled segment polarity protein 1): colocalizes with, IEA
- FABP5 (fatty acid binding protein 5): located in, IDA PMID:9521644; IEA
- TSSC4 (tumor suppressing subtransferable candidate 4): is active in, ISS; IEA | located in, ISS; IEA
- S100B (S100 calcium binding protein B): is active in, IBA | located in, IDA PMID:11264299; ISS; IEA
- SCIN (scinderin): located in, IDA PMID:2153078
- WASF1 (WASP family member 1): located in, IDA (part of polar body; part of oocyte; part of blastoderm cell; part of animal zygote) PMID:15581863
- ATP6V1B1 (ATPase H+ transporting V1 subunit B1): located in, IEA; ISS PMID:14585495
- NCAPD2 (non-SMC condensin I complex subunit D2): colocalizes with, IEA | located in, IEA
- UBA5 (ubiquitin like modifier activating enzyme 5): located in, IEA; ISS; ISS PMID:26872069 | is active in, IBA
- TP53 (tumor protein p53): located in, IDA PMID:21543511; ISS; IEA
- BFSP2 (beaded filament structural protein 2): located in, EXP PMID:7588880; IEA
- THTPA (thiamine triphosphatase): located in, EXP PMID:11827967; IEA
- PRPH2 (peripherin 2): located in, IDA PMID:16522184; IMP PMID:28325841
- HSP90AA1 (heat shock protein 90 alpha family class A member 1): located in, IDA PMID:11785981; ISS; IEA
- RPGRIP1L (RPGRIP1 like): located in, IEA | part of, IEA
- ID2 (inhibitor of DNA binding 2): colocalizes with, IEA | located in, IEA; ISS
- ARL2 (ADP ribosylation factor like GTPase 2): is active in, IBA | located in, IDA PMID:12912990; IDA PMID:17704193; IEA
- PPP2R5E (protein phosphatase 2 regulatory subunit B'epsilon): located in, IDA PMID:12912990; IEA
- NLRP5 (NLR family pyrin domain containing 5): located in, IDA PMID:16753072; IEA; ISS
- PRXL2B (peroxiredoxin like 2B): is active in, IBA | located in, IEA; ISS (part of motor neuron; part of ventral root of spinal cord; part of glial cell; part of spinal cord; part of dorsal horn of spinal cord) PMID:18006499
- AURKB (aurora kinase B): located in, IDA (part of oocyte) PMID:17687118; IEA
- RABGEF1 (RAB guanine nucleotide exchange factor 1): located in, EXP PMID:9323142; IEA
- MX1 (MX dynamin like GTPase 1): is active in, IBA | located in, EXP PMID:19951175; IDA PMID:19951175; IEA
- PRKACB (protein kinase cAMP-activated catalytic subunit beta): located in, EXP PMID:10684253; IEA
- NME1 (non-metastatic cells 1, protein (NM23A) expressed in): is active in, IBA | located in, EXP PMID:9760230; ISS; IEA
- PTGES3 (prostaglandin E synthase 3): located in, EXP PMID:15744024; IEA
- MAF1 (MAF1 homolog, negative regulator of RNA polymerase III): located in, ISS; IEA | part of, ISS
- TBCD (tubulin folding cofactor D): located in, EXP PMID:17704193; IEA
- GRK2 (G protein-coupled receptor kinase 2): located in, EXP PMID:12764189; IDA PMID:21659505; IEA
- CASP14 (caspase 14): is active in, IBA | located in, IEA | part of, IEA
- CASP3 (caspase 3): is active in, IBA; IEA | located in, IEA; ISS
- CNGB1 (cyclic nucleotide gated channel subunit beta 1): located in, IDA PMID:28325841
- TRMT11 (tRNA methyltransferase 11 homolog): is active in, ISS; IBA | located in, ISS; IEA
- ADIG (adipogenin): is active in, IBA | located in, ISS PMID:15567149
- MMP14 (matrix metallopeptidase 14): colocalizes with, IEA | located in, IEA; ISS
- QTMAN (queuosine-tRNA mannosyltransferase): is active in, ISS; IBA | located in, ISS; IEA
- PLCG1 (phospholipase C gamma 1): located in, IDA PMID:11331309; IEA
- GAPDH (glyceraldehyde-3-phosphate dehydrogenase): located in, IDA PMID:11785981; ISS; IEA
- YRDC (yrdC N6-threonylcarbamoyltransferase domain containing): is active in, ISS; IBA; IEA | located in, ISS; IEA
- ARPC3 (actin related protein 2/3 complex subunit 3): located in, IDA (part of secondary oocyte; part of animal zygote) PMID:15581863
- FKBP1A (FKBP prolyl isomerase 1A): located in, ISA PMID:11341768
- MTUS1 (microtubule associated scaffold protein 1): colocalizes with, IBA
- CCDC69 (coiled-coil domain containing 69): colocalizes with, IBA
- SERPINA3-1 (serpin peptidase inhibitor, clade A (alpha-1 antiproteinase, antitrypsin), member 3): located in, IDA PMID:10567388
- PPP2R1A (protein phosphatase 2 scaffold subunit Aalpha): is active in, IBA | located in, IDA PMID:12912990; IEA
- PRDX6 (peroxiredoxin 6): located in, EXP PMID:9787801; ISS; IEA
- PRMT5 (protein arginine methyltransferase 5): located in, IEA; ISS | part of, IEA
- SULT1B1 (sulfotransferase family 1B member 1): is active in, IBA | located in, IDA PMID:25539458
- MCTS1 (MCTS1 re-initiation and release factor): is active in, ISS | located in, ISS; IEA
- ACTA1 (actin alpha 1, skeletal muscle): located in, ISS (part of mesenchymal stem cell)
- ANXA6 (annexin A6): is active in, IBA | located in, IDA PMID:1423665; IEA
- LAP3 (leucine aminopeptidase 3): is active in, IBA | located in, IDA PMID:11785981; IEA; ISS
- PSMB7 (proteasome 20S subunit beta 7): is active in, IEA; IBA | located in, IEA; ISS
- AURKA (aurora kinase A): located in, IDA (part of oocyte) PMID:17687118; IEA

Genes annotated directly: is active in, IBA | located in, IEA (477):
A0A3Q1LTK1 A0A3Q1M403 A0A3Q1MI36 A0A3Q1MM35 ABHD14A ACTB ACTL7B ADAP2 ADAR ADGRV1 ADSS1 ADSS2 AFG1L AFMID AGAP2 AGBL5 AGFG1 AGO3 AHNAK AHSP AK6 AK9 ALS2 ALS2CL APBB2
APOBEC1 APOBEC3H APRT ARG1 ARHGAP15 ARHGAP27 ARHGEF10 ARHGEF10L ARHGEF11 ARHGEF12 ARHGEF25 ARHGEF37 ARIH2 ARL3 ARL4A ARL6 ARPP19 ATG4D ATG7 ATM BAG3 BIRC7 BLMH CA5B CA7
CAD CAMK1D CAMK1G CAMK4 CAPN1 CAVIN1 CAVIN2 CAVIN4 CCDC184 CCNB2 CCNG2 CCNO CD74 CDADC1 CDC25A CDC42BPB CDC42BPG CDC42EP1 CDC42EP2 CDC42EP4 CDC42EP5 CDK2 CDK5R2 CDK6 CHEK1
CLIC4 CLMN CLUH CMPK1 CMTR2 CNP COPS5 CRK CRTC3 CSNK1B CSNK1D CSNK1G1 CSRP3 CTH DACT1 DCAF8 DCUN1D1 DCUN1D2 DDHD1 DDIAS DDIT3 DDX5 DISP3 DLEC1 DMWD
DNAJB8 DNAJC9 DND1 DNM1L DNPEP DOCK1 DOCK3 DOCK4 DSP DSPP DUSP1 DUSP10 DUSP16 DUSP26 DUSP8 DUSP9 DYNLT1 DYNLT4 DYRK2 DZIP1 E1BCL3 E1BF78 EFCAB9 EGLN1 EHD4
EIF2AK4 EIF5B ENC1 ENSA EPS15L1 F1MKA7 FBP2 FBXO10 FBXO2 FBXO38 FBXO40 FBXO48 FBXW7 FGD2 FGF1 FNDC3A FPGS G3MX00 G5E619 GAB2 GADD45A GADD45B GLA GLE1 GNA12
GNA13 GNAT3 GNPDA2 GRAP2 GRK5 GSTO2 GSTT1 GSTT4 GYG2 HAAO HABP4 HACE1 HEBP2 HECW1 HECW2 HERC5 HEXIM2 HIF1AN HIPK1 HIPK2 HIPK3 HIPK4 HOMER1 HOMER3 HOOK1
HPS3 HSPA6 HSPB7 HUWE1 IBTK IDO2 IKBKE IMPDH1 INTS3 IRAK4 ISOC2 ITPKC JMJD4 JMJD7 KATNA1 KBTBD6 KHSRP KIF13A KIF18B KIF20B KLHDC3 KLHL10 KLHL2 KLHL24 KLHL31
KSR1 KSR2 KYNU LGMN LHPP LIMK1 LIMK2 LLGL1 LMCD1 LOC100138998 LOC100336539 LOC100847874 LOC101906182 LOC104970886 LOC112445950 LOC132342099 LOC132346044 LOC404051 LOC508086 LOC508834 LOC511425 LOC516599 LOC526769 LOC534181 LOC613515
LOC617396 LOC617406 LOC783993 LOC784254 LOC786995 LRCH1 LRRC1 LRRK1 LZTFL1 MAP3K10 MAP3K13 MAP3K20 MAP4K5 MAPK10 MAPK4 MAPK6 MAPK8IP2 MAPK9 MAPKAPK3 MAPKAPK5 MARK1 MBNL1 MCM3AP MEIOC MELK
METTL23 MIB1 MIB2 MKKS MLF2 MROH1 MROH2A MROH2B MROH7 MSMP MSRB2 MT3 MTERF4 MTMR12 MTMR8 MX2 MYH7 MYH9 MYLK2 MYO6 MYO7A NAA16 NAA25 NADSYN1 NCCRP1
NDRG2 NEDD1 NEDD4 NEDD4L NFKBIE NLRP12 NPPA NR0B1 NR0B2 NRIP2 NT5C3B NUMBL ODAD4 ODAM OPHN1 OTUD7A PABPC1L PABPN1L PADI3 PADI4 PAFAH1B2 PAIP2 PAK2 PAK3 PALMD
PARP10 PARP14 PARP9 PBLD PER1 PER2 PHLPP1 PHLPP2 PHYHIPL PID1 PIK3C2A PIK3C2B PIK3CA PIK3CD PIM1 PIM3 PJVK PKIA PKMYT1 PLCD1 PLEKHA1 PLEKHA2 PLEKHH2 PLK5 PLS3
PNPLA1 PPL PPP1CB PPP1CC PPP1R1B PPP4C PRKAB1 PRKCE PRKCG PRM3 PRUNE1 PRX PSKH1 PTGS2 PTP4A3 PTPN11 PTPN12 PTPN13 PTPN18 PTPN22 PUM1 PUS10 PVALB PYM1 RABGGTA
RANBP10 RANBP17 RANBP9 RARS2 RASSF2 RBFOX1 RBFOX3 RCAN1 RHOBTB3 RIMKLA RMDN2 RMND5A RNF123 RNF135 RNF144A RNF167 RNPS1 ROPN1 ROPN1L RPRM RPS6KB1 RPTOR RSAD1 S100A7 S100A8
SACK1B SASH3 SBF2 SEC14L2 SEC14L5 SEH1L SERPINB8 SGK1 SH2D4A SH3BP4 SH3PXD2B SHTN1 SIAH1 SIAH2 SIAH3 SIK1 SKAP2 SKOR2 SMAP2 SMOX SMURF1 SMYD4 SNCB SNCG SNRPB
SORBS3 SPAG9 SPAST SPATA2 SPEM1 SRPK3 SSH1 STAT2 STAT6 STK11 STK25 STK35 STK36 STUB1 STXBP5L STYX SUFU SULT1C3 SULT1D1 SULT2A1 SYNJ1 TAOK1 TBC1D13 TBC1D2 TBCC
TBCE TGM6 TIRAP TNFAIP8 TNKS TNKS2 TNPO1 TNPO2 TPD52L1 TRIM35 TRIM39 TRIM5 TRIM50 TRIM63 TRIM68 TRIM69 TRIM7 TRMT5 TSNAX TSNAXIP1 TSTD1 TTBK1 TTC12 TUBB UBA6
UBAP2 UBASH3B UBR5 UBXN1 UCHL1 UCHL3 UCHL5 UCKL1 ULK3 UNC45B UPF1 UPRT VASH1 VASP VBP1 VPS4A VPS4B VWCE WARS1 WWC1 XPO1 YTHDF1 YWHAH YWHAQ ZMYND10
ZMYND19 ZNRF4

Genes annotated directly: located in, IEA (2623):
A0A3Q1LKR0, A0A3Q1LND7, A0A3Q1LP69, A0A3Q1LQ19, A0A3Q1LVA3, A0A3Q1LX83, A0A3Q1LY19, A0A3Q1M0R6, A0A3Q1M4R3, A0A3Q1M5U4, A0A3Q1M8X6, A0A3Q1MN57, A0A3Q1MPW3, A0A3Q1MRP6, A0A3Q1MRS1, A0A3Q1N5M8, A0A3Q1NMV1, A0A452DJ23, A0AAA9RVU2, A0AAA9RWJ6, A0AAA9RZ86, A0AAA9RZ99, A0AAA9S157, A0AAA9S4Y4, A0AAA9S6E6,
A0AAA9S9I6, A0AAA9S9T4, A0AAA9SBH7, A0AAA9SC54, A0AAA9SD66, A0AAA9SGY4, A0AAA9SK06, A0AAA9SKG6, A0AAA9SQD9, A0AAA9STE7, A0AAA9SVB1, A0AAA9SWR2, A0AAA9SWT3, A0AAA9T1N2, A0AAA9T5B5, A0AAA9T6K1, A0AAA9T879, A0AAA9TD49, A0AAA9TIS0, A0AAA9TJD5, A0AAA9TJX2, A0AAA9TND4, A0AAA9TPG3, A0AAA9TRN2, A0AAA9TTY9,
A0AAA9TVE3, A0AAA9TWR5, A0AAA9TXI6, A0AAA9TZ89, A0AAA9TZS7, A0AAA9U0R7, A0AAF6DM04, A0AAF6YHR7, A0AAF6YQ55, A0AAF6Z7L1, A0AAF6ZA83, A0ABI0NNN8, A0ABI0NQ81, A0ABI0NRW7, A0ABI0NSZ2, A0ABI0NU00, A0ABI0NV81, A0ABI0NWA3, A0ABI0NX70, A0ABI0P0E9, A0ABI0P284, A0ABI0P3N8, A0ABI0P511, A0ABI0P6I3, A0ABI0P7C8,
A1CF, AAGAB, AAMP, AARS2, AARSD1, AATF, ABCA12, ABCA14, ABCA3, ABCA7, ABCB4, ABCE1, ABCF1, ABHD5, ABL1, ABL2, ABLIM1, ABLIM2, ACAD11, ACAP1, ACAP2, ACAP3, ACBD6, ACOT11, ACOT13,
ACOT7, ACP1, ACSBG2, ACTR5, ACY1, ADA, ADAD2, ADAM17, ADAP1, ADCY2, ADCY3, ADCY4, ADD3, ADGRG6, ADH1C, ADH4, ADH5, ADRA1B, ADRA2A, AFAP1L2, AFDN, AFG2A, AFP, AGAP1, AGGF1,
AGL, AGTPBP1, AHR, AHRR, AIDA, AIP, AIPL1, AIRE, AIRIM, AK8, AKAP10, AKAP13, AKAP7, AKAP8L, AKAP9, AKR1B1, AKTIP, ALB, ALDH18A1, ALDH1A2, ALDH1A3, ALDH1L1, ALDH1L2, ALDH8A1, ALKBH6,
ALOX12, ALOX12B, ALOX12E, ALOX15, ALOX15B, ALOX5, ALOXE3, AMDHD1, AMPH, ANAPC11, ANGEL2, ANK1, ANKFY1, ANKHD1, ANKRA2, ANKRD1, ANKRD13A, ANKRD13B, ANKRD13D, ANKRD16, ANKRD17, ANKRD45, ANKS1A, ANKS1B, ANKS3,
ANKS6, AOX1, AOX2, AOX4, AP3B1, AP3D1, AP4S1, AP5Z1, APAF1, APBB1, APBB3, APC, APC2, APEX2, APLP1, APOB, APOBEC3Z1, APPL1, APPL2, AQP2, AQP3, AR, ARAP1, ARAP2, ARCN1,
AREG, ARF6, ARFGAP1, ARFGAP2, ARFGEF1, ARHGAP10, ARHGAP17, ARHGAP18, ARHGAP19, ARHGAP26, ARHGAP32, ARHGAP33, ARHGAP35, ARHGAP4, ARHGAP42, ARHGAP44, ARHGAP5, ARHGDIB, ARHGDIG, ARHGEF1, ARHGEF18, ARHGEF2, ARHGEF28, ARHGEF3, ARHGEF38,
ARHGEF4, ARID3A, ARID3C, ARL14EP, ARL2BP, ARL6IP1, ARL8B, ARMC5, ARMCX3, ARNT, ARNT2, ARPP21, ARVCF, ASAH2, ASAP1, ASAP2, ASAP3, ASB10, ASB2, ASB6, ASCL2, ASNA1, ASPH, ASPM, ASPNAT,
ASPSCR1, ASTL, ASZ1, ATAT1, ATCAY, ATE1, ATF2, ATG10, ATG12, ATG14, ATG4C, ATG9A, ATG9B, ATL1, ATN1, ATOH8, ATP1A2, ATP1B3, ATP2B2, ATP2C1, ATP2C2, ATP5F1B, ATP5MC1, ATP5MC2, ATP5MC3,
ATP6AP2, ATP6V0A1, ATP6V0B, ATP6V0C, ATP8B2, ATP8B4, ATP9A, ATP9B, ATXN1, ATXN3, AXDND1, AXIN1, AXIN2, BAALC, BAG1, BAG4, BAG6, BAIAP2, BAIAP3, BANF2, BARD1, BBIP1, BBS4, BBS5, BCAR1,
BCAS3, BCAT1, BCL2L11, BCL2L14, BCL9, BHLHA9, BHLHE41, BICD2, BID, BIN1, BIN2, BIN3, BIRC2, BKGD, BLCAP, BLOC1S3, BLVRA, BMAL1, BMAL2, BMP10, BMX, BNC1, BNIP2, BOLA1, BOLA2B,
BOLL, BPIFB3, BRAP, BRAT1, BRCA2, BRIP1, BRMS1, BRPF1, BRSK2, BTBD1, BTBD2, BTBD3, BTBD6, BTK, BTRC, BUB1B, BZW1, BZW2, C11H9orf50, C1D, C23H6orf89, C28H1orf198, C5H12orf57, CA13, CA6,
CAB39, CABYR, CACNA1A, CACNA1G, CACNA1S, CACYBP, CALB1, CALCOCO1, CALCRL, CALM2, CALR, CAMK1, CAMKK1, CAMKK2, CAMKMT, CAMLG, CAPN8, CAPNS1, CAPNS2, CAPRIN2, CAPS, CAPZA3, CAPZB, CARD11, CARD14,
CARD9, CARM1, CARMIL1, CARMIL2, CARMIL3, CARS1, CASK, CASKIN1, CASKIN2, CASP2, CASP8, CASP8AP2, CATIP, CAV2, CBL, CBLB, CBLL1, CBR3, CBS, CCAR2, CCDC120, CCDC125, CCDC18, CCDC88A, CCDC89,
CCHCR1, CCL5, CCN3, CCN4, CCNDBP1, CCS, CCT3, CD163, CD247, CD248, CD2BP2, CD34, CD81, CD96, CDA, CDC16, CDC25B, CDC37L1, CDC42BPA, CDC42EP3, CDC6, CDCA7L, CDH26, CDK11, CDK16,
CDK20, CDK5RAP3, CDK9, CDKL1, CDKL2, CDKL3, CDKL4, CDKN1A, CDKN1C, CDKN2A, CDKN2D, CEBPB, CELF1, CELF4, CELF5, CELF6, CELSR2, CENPM, CENPU, CEP290, CEP295, CEP57, CEPT1, CERK, CERKL,
CERT1, CFAP221, CFAP410, CFAP69, CFDP2, CFLAR, CFTR, CGN1, CHCHD3, CHD3, CHD4, CHM, CHML, CHMP4A, CHP2, CHPT1, CIDEA, CIDEB, CIMAP3, CIP2A, CIRBP, CISD2, CIT, CITED1, CITED4,
CKAP4, CKAP5, CKM, CL43, CL46, CLDN10, CLDN19, CLEC7A, CLIC6, CLINT1, CLK3, CLNK, CLOCK, CLTRN, CMAH, CMIP, CNFN, CNKSR2, CNKSR3, CNOT1, CNOT11, CNOT12, CNOT2, CNOT4, CNOT6,
CNOT6L, CNOT8, CNPY4, CNTF, CNTLN, CNTRL, COL1A1, COL21A1, COL2A1, COMMD5, COMMD6, COPA, COPB1, COPE, COPG1, COPS2, COPS7A, COPS7B, COPS8, COPZ1, COPZ2, CORO1A, CORO1B, CORO7, COTL1,
COX17, CPE, CPEB1, CPEB2, CPEB3, CPEB4, CPNE1, CPNE2, CPNE3, CPNE7, CPPED1, CPSF7, CPTP, CRABP1, CRACR2A, CRB2, CREBBP, CREG1, CREG2, CRIPT, CRIPTO, CRLF3, CRMP1, CRTC1, CRY1,
CRY2, CRYGC, CSTA, CTCFL, CTHRC1, CTNNAL1, CTNNBIP1, CTNND1, CTPS1, CTSD, CTSF, CTSW, CTTNBP2NL, CTU1, CTU1B, CTU2, CUBN, CUEDC2, CUL3, CUL4B, CUL7, CUL9, CUTC, CXXC4, CYBA,
CYFIP2, CYGB, CYLD, CYP26B1, CYP27B1, CYREN, CYTH1, DAAM1, DAB1, DAB2, DAB2IP, DACH1, DACT3, DAG1, DAPK1, DAPP1, DARS1, DARS2, DAXX, DAZAP1, DAZL, DBIL5, DBNDD1, DBNDD2, DCAKD,
DCDC2C, DCP1A, DCT, DCX, DDX19B, DDX20, DDX41, DDX42, DDX50, DDX59, DDX6, DEDD, DENND3, DEPDC5, DERA, DESI1, DESI2, DEUP1, DFFB, DGCR8, DGKB, DGKD, DGKE, DGKH, DGKI,
DGKQ, DGUOK, DHODH, DHRS7B, DHRS7C, DHX29, DHX37, DHX58, DIAPH3, DIP2B, DIS3, DIS3L2, DLC1, DLG1, DLG4, DMD, DMP1, DMPK, DMRT1, DMTN, DNAAF19, DNAAF3, DNAAF4, DNAAF5, DNAAF6,
DNAH3, DNAH5, DNAI1, DNAI2, DNAI3, DNAJA1, DNAJB1, DNAJB11, DNAJB2, DNAJB4, DNAJC2, DNAJC3, DNAJC5, DNAJC5B, DNAJC5G, DNAJC7, DNALI1, DNASE2B, DNMBP, DNMT3A, DNMT3L, DNPH1, DOCK10, DOCK2, DOCK5,
DOCK8, DOK1, DOK3, DPF1, DPP3, DPYS, DPYSL2, DPYSL3, DPYSL4, DPYSL5, DRAM1, DRAM2, DRC3, DRC7, DROSHA, DSG3, DTD2, DTNA, DTNB, DTNBP1, DTX1, DTX2, DTX3, DTX3L, DTX4,
DUS1L, DUS2, DUSP12, DUSP22, DUSP3, DUSP7, DVL2, DVL3, DYNC1H1, DYNC1I1, DYNC2I2, DYRK1A, DZIP3, E1B7I6, E1B983, E1BA06, E1BE23, E1BFX3, E1BHA5, E1BHM9, E1BIM7, E1BJ20, E1BMK2, E2F1, E2F4,
E2F5, E4F1, ECD, ECH1, ECSCR, ECT2, EDARADD, EDF1, EDN1, EEA1, EEF1A2, EEF1AKMT1, EEF1AKMT2, EEF1E1, EEFSEC, EEIG1, EFNB1, EGFR, EGR2, EHD2, EHD3, EIF2A, EIF2AK2, EIF2B1, EIF2B5,
EIF2S2, EIF3A, EIF3B, EIF3CL, EIF3D, EIF3E, EIF3F, EIF3G, EIF3H, EIF3I, EIF3J, EIF3K, EIF3L, EIF3M, EIF4E1B, EIF4E2, EIF4ENIF1, EIF4G3, EIF5, EIF5A2, EIF6, ELANE, ELAVL1, ELAVL4, ELMO1,
ELMO3, ELOB, ELOC, ELP1, ELP2, ELP5, ELP6, EMC6, EMC9, EML3, EML4, ENDOV, ENGASE, ENO3, ENOPH1, ENTHD1, EPAS1, EPB41L4B, EPHB1, EPHX2, EPM2AIP1, EPN1, EPN2, EPN3, EPRS1,
EPS8L1, EPS8L2, EPS8L3, ERAP1, ERAP2, ERBB2, ERBIN, ERC1, ERCC6L2, ERI1, ERICH3, ERMN, ERN1, ESD, ESRRA, ETFBKMT, ETHE1, ETS1, EWSR1, EXD1, EXOC5, EXOSC1, EXOSC10, EXOSC2, EXOSC3,
EXOSC4, EXOSC7, EXOSC8, EXOSC9, EYA3, F13A1, F1MF42, F1MFF4, F1MHU6, F1MLM3, F1MNQ4, F1MNW5, F1MY24, F1N1P2, F6PWD5, F6QEG6, FABP1, FABP12, FABP2, FABP3, FABP7, FABP9, FAF1, FAIM, FAM110A,
FAM110B, FAM111B, FAM181A, FAM193A, FAM194C, FAM20A, FAM20B, FAM47E, FAM72A, FAM81A, FANCC, FANCI, FANCL, FANK1, FARP2, FARS2, FARSA, FARSB, FATE1, FBLIM1, FBXL12, FBXL16, FBXL17, FBXL20, FBXO11,
FBXO17, FBXO31, FBXO44, FBXO45, FBXO5, FBXO7, FBXW5, FCHSD2, FCRLA, FCRLB, FDPS, FEM1B, FEM1C, FER, FER1L6, FERMT1, FEZ1, FGD1, FGFR1OP2, FHL1, FIGNL1, FIZ1, FKBP15, FKBP5, FLAD1,
FLT4, FMN1, FMNL3, FNBP1L, FNDC3B, FNIP1, FNIP2, FOXK1, FOXO3, FOXO6, FOXP3, FOXR1, FRAT1, FRMD4A, FRMD4B, FRS2, FSCN3, FSD1, FSHB, FST, FTO, FTSJ1, FYB1, FZD10, FZD9,
G3BP1, G3MWX2, G3MXN8, G3MXR3, G3MYE2, G3MYK6, G3MYU8, G3MZ83, G3N0T8, G3N118, G3N1F5, G3N2R1, G3N2V5, G3X861, G5E666, G6PD, GABARAPL2, GABBR1, GABBR2, GALK1, GALK2, GALM, GAPDHS, GARS1, GAS7,
GATA2, GBF1, GCA, GCC1, GCC2, GCG, GCH1, GCK, GCN1, GDF15, GDF9, GDI1, GDI2, GEMIN2, GEMIN5, GINS4, GIPC1, GIPC2, GJB1, GJB3, GK, GK2, GKN1, GLB1, GLI2,
GLI3, GLIS2, GLRX, GLTP, GLTPD2, GMEB2, GNAI2, GNMT, GNPNAT1, GNPTG, GOLGA3, GOLT1A, GOLT1B, GOPC, GOSR2, GOT1, GOT1L1, GPATCH3, GPBAR1, GPER1, GPHN, GPR15, GPRASP3, GPS1, GPS2,
GPSM2, GPT, GPT2, GPX2, GRAMD2A, GRAMD2B, GRB10, GRB2, GRB7, GRIFIN, GRIP1, GRIP2, GRSF1, GSDMA, GSDMB, GSDMD, GSDME, GSK3B, GSN, GSR, GSTA1, GSTA2, GSTA4, GSTK1, GSTM2,
GSTT2, GSTZ1, GSX2, GTF2A1, GTF2A1L, GTF2I, GTPBP4, GUCY1A1, GUCY1A2, GYG1, GZF1, H1-8, HAL, HAND1, HAPSTR1, HARBI1, HARS2, HAS1, HAX1, HCFC1, HCFC1R1, HCFC2, HCK, HCLS1, HDAC10,
HDAC2, HDAC3, HDAC5, HDAC6, HDAC7, HDAC9, HDGFL2, HDGFL3, HDLBP, HEBP1, HECA, HELB, HELZ, HENMT1, HEPACAM, HERC1, HES1, HEYL, HGFAC, HGH1, HID1, HIF3A, HMBOX1, HMCN1, HMGCS1,
HMGN2, HMMR, HNF1A, HNF4A, HNRNPAB, HNRNPD, HNRNPDL, HNRNPR, HOMER2, HOXA10, HPGD, HPGDS, HPS4, HSCB, HSPA12A, HSPA4, HSPA4L, HSPB2, HSPBAP1, HTATIP2, HTR1B, HTR2B, HTR4, HTT, HYKK,
HYPK, ICA1, ICA1L, ID1, ID3, ID4, IDE, IDO1, IER5, IFI35, IFI44L, IFIT2, IFIT3, IFT46, IFT81, IFT88, IGF2BP3, IGHMBP2, IL10RA, IL11, IL12B, IL13, IL15, IL16, IL17RB,
IL1R2, IL1RAPL1, IL37, IL4I1, ILF3, ILKAP, ILRUN, INAVA, INKA1, INPP4A, INPP5F, INPP5J, INPP5K, INPPL1, INSM2, INTS13, INTS4, IP6K3, IPO11, IPO13, IPO5, IPO7, IPO8, IPO9, IPPK,
IQGAP1, IQGAP2, IQGAP3, IQSEC1, IQSEC2, IQSEC3, IRAG1, IRAG2, IRAK1BP1, IRAK3, IREB2, IRF4, IRF7, IRF8, IRX3, ISG20, ITCH, ITPA, ITPR2, ITPR3, ITSN1, ITSN2, JAK2, JAK3, JMJD8,
JOSD1, JOSD2, JPT1, JPT2, JRK, JTB, KANK1, KANK4, KARS1, KAT14, KAT5, KATNAL1, KATNAL2, KATNB1, KCNG3, KCNIP3, KCNN3, KCNS2, KCNS3, KCTD11, KCTD17, KDF1, KDM3A, KDR, KHDC3L,
KHDC4, KHK, KIF13B, KIF18A, KIF3B, KIF3C, KIF5B, KIF5C, KIN, KIZ, KLF4, KLK13, KLK6, KLK8, KNL1, KPNA2, KPNA5, KPNA6, KPNA7, KRAS, KRT1, KRT18, KRT2, KRT20, KRT74,
KRT82, LACC1, LAGE3, LAMB1, LAMP1, LAMTOR2, LAMTOR3, LAMTOR5, LANCL2, LARP1, LARP6, LARS1, LASP1, LBR, LCP1, LCP2, LDHA, LDHAL6B, LDHB, LDHC, LEF1, LEP, LGALS2, LGALS8, LGALS9,
LLGL2, LMLN, LMTK1, LMTK2, LMTK3, LNX1, LOC100139670, LOC100295687, LOC100300896, LOC100337223, LOC101903026, LOC101903126, LOC101905053, LOC101905801, LOC101905894, LOC101906045, LOC101906101, LOC101906111, LOC101906366, LOC101906916, LOC101906939, LOC101907579, LOC101907658, LOC104975593, LOC107131803,
LOC107132081, LOC107132243, LOC107132395, LOC107132967, LOC112441479, LOC112442305, LOC112442552, LOC112442710, LOC112443696, LOC112445102, LOC112445470, LOC112445610, LOC112445611, LOC112445612, LOC112445770, LOC112445803, LOC112445806, LOC112446636, LOC112447392, LOC132342133, LOC132342969, LOC132343864, LOC132344128, LOC132344467, LOC132344734,
LOC132345506, LOC132345539, LOC132345588, LOC327709, LOC507930, LOC508073, LOC509184, LOC509805, LOC510369, LOC511695, LOC512805, LOC514170, LOC514658, LOC515358, LOC515823, LOC516849, LOC519132, LOC520372, LOC525400, LOC526787, LOC526966, LOC529626, LOC532174, LOC532367, LOC539009,
LOC613401, LOC614741, LOC615581, LOC616574, LOC618289, LOC618364, LOC618701, LOC618742, LOC781576, LOC782057, LOC783020, LOC783497, LOC783879, LOC785193, LOC785216, LOC785244, LOC785868, LOC786363, LOC786410, LOC786614, LOC786820, LOC786987, LOC788278, LOC788328, LOC788520,
LOC789863, LONP2, LOXL3, LPGAT1, LPP, LPXN, LRATD2, LRIG2, LRP2BP, LRPPRC, LRRC18, LRRC41, LRRC7, LRRK2, LRSAM1, LSM4, LSM7, LTA4H, LURAP1, LYN, LYST, LZTS1, LZTS2, LZTS3, M1AP,
M6PR, MAB21L2, MACC1, MACF1, MAD1L1, MAD2L2, MADD, MAF, MAGEA11, MAGEB1, MAGEB16, MAGEB4, MAGEL2, MAGI1, MAGI2, MAP2, MAP2K7, MAP3K12, MAP3K14, MAP3K4, MAP3K7, MAPK15, MAPK8, MAPK8IP1, MAPRE2,
MAPRE3, MARCHF7, MARK2, MARK3, MARS1, MAST1, MAST2, MAST3, MAST4, MBD2, MBD3, MBNL2, MBNL3, MCF2L, MCM2, MCM3, MCRS1, MCTP2, MDH1, MDM2, ME1, MED28, MEIOB, MERTK, METAP1,
METTL16, METTL5, METTL6, MEX3A, MEX3B, MEX3C, MEX3D, MFAP3L, MFF, MFHAS1, MGC127133, MGC133764, MGRN1, MICAL3, MIF4GD, MIOX, MITF, MKLN1, MKS1, MLC1, MLKL, MLLT11, MLLT6, MLPH, MLX,
MLXIP, MLXIPL, MMADHC, MMGT1, MMP12, MMP28, MOB1B, MOB2, MOK, MON1B, MORC2, MOS, MOSPD1, MOV10L1, MPDZ, MPP4, MPPE1, MRI1, MRM1, MRM3, MRPL21, MRPL33, MRTFA, MSI2, MTAP,
MTDH, MTIF3, MTMR1, MTMR11, MTMR3, MTMR7, MTO1, MTOR, MTRF1, MTRF1L, MTSS1, MTSS2, MUC1, MVB12A, MVB12B, MYADML2, MYCBP, MYH14, MYLIP, MYO16, MYO18A, MYO3A, MYO3B, MYO5A, MYO5B,
MYO9A, MYO9B, MYRF, MYRIP, NAA11, NAA15, NAA20, NAA30, NAA35, NAA40, NAMPT, NANOS1, NANOS2, NANOS3, NASP, NAT1, NBEA, NCAPG, NCAPH, NCBP1, NCBP3, NCF2, NCF4, NCK1, NCOA2,
NCOA3, NDC1, NDC80, NDFIP1, NDFIP2, NDOR1, NDRG4, NDUFAF6, NDUFC2, NEB, NEBL, NEFH, NEFL, NEIL1, NEK3, NEK4, NEK6, NEK7, NEK9, NELFB, NELL1, NEMF, NES, NET1, NEURL1B,
NEUROD1, NF1, NF2, NFAT5, NFATC2, NFATC3, NFATC4, NFE2, NFKB1, NFKB2, NGEF, NGFR, NGLY1, NHERF4, NHLRC1, NIBAN1, NIBAN2, NIFK, NISCH, NIT1, NKD1, NKD2, NKIRAS2, NLN, NLRC3,
NLRC5, NME8, NMRAL1, NOCT, NOD1, NOL3, NOS1, NOS2, NOSIP, NOTCH1, NOTCH2, NOTCH3, NOX3, NOX4, NOXA1, NPAS2, NPAT, NPEPL1, NPEPPS, NPHP1, NPL, NPY, NQO2, NR1D2, NR3C1,
NR3C2, NRAP, NRBF2, NRBP1, NRBP2, NRL, NSF, NSMF, NSUN2, NT5C1A, NT5C1B, NT5C3A, NTN1, NTN3, NTRK1, NUAK1, NUBP1, NUCB2, NUCLEOLIN, NUDCD1, NUDT6, NUFIP2, NUP62, NUSAP1, NUTF2,
NXF2, NXF3, NXNL1, NXT1, OAS1X, OAS1Y, OAS1Z, OAS2, OAZ3, OBSL1, OCRL, OGA, OGT, OLFM2, OLIG2, OPN5, OPTN, OSBP, OSBPL1A, OSBPL2, OSTF1, OTUD3, OTUD4, OTUD7B, OTULIN

Identifier: GO:0005737
Parent terms: is a cellular anatomical structure; part of intracellular anatomical structure
Child terms with annotated genes: cytoplasmic ubiquitin ligase complex (11); protein phosphatase type 1 complex (16); cytoplasmic exosome (RNase complex) (10); phagophore assembly site (33); mitochondrion (1411); vacuole (539); endoplasmic reticulum (1371); endoplasmic reticulum-Golgi intermediate compartment (73); Golgi apparatus (1033); cytosol (2600); eukaryotic translation initiation factor 2 complex (4); eukaryotic translation initiation factor 2B complex (5); eukaryotic translation initiation factor 3 complex (13); eukaryotic translation elongation factor 1 complex (3); nascent polypeptide-associated complex (3); cytoplasmic microtubule (92); neurofilament (3); cell cortex (191); acetolactate synthase complex (1); phosphorylase kinase complex (4); protein farnesyltransferase complex (2); Rab-protein geranylgeranyltransferase complex (4); phenylalanine-tRNA ligase complex (1); eukaryotic translation initiation factor 4F complex (8); sarcoplasm (58); glutamate-cysteine ligase complex (2); translation release factor complex (3); membrane coat (81); SNARE complex (36); SCAR complex (10); PAN complex (2); cytoplasmic vesicle (1495); N-terminal protein acetyltransferase complex (10); Atg12-Atg5-Atg16 complex (5); proteasome storage granule (1); methylosome (11); pICln-Sm protein complex (7); SMN-Sm protein complex (16); Scrib-APC-beta-catenin complex (1); cytoplasmic ribonucleoprotein granule (171); UFD1-NPL4 complex (2); microbody (114); RAVE complex (2); contractile muscle fiber (160); multi-eIF complex (1); tricarboxylic acid cycle heteromeric enzyme complex (11); pyruvate dehydrogenase (lipoamide) phosphatase complex (2); perinuclear region of cytoplasm (441); signal recognition particle (39); Ski complex (2); germ plasm (18); phagophore (2); histone mRNA stem-loop binding complex (1); FHF complex (5); translation initiation complex (1); cytosolic translation preinitiation complex (16); homomeric SMAD protein complex (3); WASH complex (11); phosphopantothenoylcysteine decarboxylase complex (1); apical cytoplasm (2)
